Organism: Homo sapiens
Source: Harmonizome dataset GeneRIF Biological Term Annotations
Set type: biological term
Association: gene-biological term associations from literature-supported statements describing functions of genes
Measurement: association by literature curation

Genes (27):
AQP1 ATF3 BIRC5 CASP3 CCN2 CD24 CD63 COPS5 CTNNB1 FASLG HGS HIF1AN HOTAIR HSF1 MIR126 MIR135B MIR155 MIR196A1 MIR21 MIR214 MIR34A NDFIP1 NFKB1 RHBDD1 SMPD3
TNFSF10 TP73

Set: exosomal
